GO term: response to cold
Species: Canis lupus familiaris
Database: Gene Ontology annotations
Description: Any process that results in a change in state or activity of a cell or an organism (in terms of movement, secretion, enzyme production, gene expression, etc.) as a result of a cold stimulus, a temperature stimulus below the optimal temperature for that organism.
Identifier: GO:0009409
Parent terms: is a response to stress; is a response to temperature stimulus
Child terms with annotated genes: cold acclimation (2); cellular response to cold (4)
Aspect: biological process
Evidence codes: IBA biological aspect of ancestor; IEA electronic annotation

Genes annotated directly: involved in, IEA (5):
SCN11A, ZNF516, TRPA1, CIRBP, CHRNA7

Genes annotated directly: involved in, IBA (4):
- UCP2 (uncoupling protein 2)
- UCP3 (uncoupling protein 3)
- UCP1 (uncoupling protein 1)
- SLC25A27 (solute carrier family 25 member 27)

Further genes annotated to more specific terms (4):
- APPL2 (adaptor protein, phosphotyrosine interacting with PH domain and leucine zipper 2)
- CIDEA (cell death inducing DFFA like effector a)
- EIF2AK3 (eukaryotic translation initiation factor 2 alpha kinase 3)
- SAXO1 (stabilizer of axonemal microtubules 1)
